LUADT1 (lung adenocarcinoma associated transcript 1)
Homo sapiens, LncTarD

Positively regulated targets (3):
- TRIM11 (tripartite motif containing 11): Mantle cell lymphoma, ceRNA(miR-24-3p), apoptosis process(-); PMID 34591388
- TWIST1 (twist family bHLH transcription factor 1): Small cell lung cancer, ceRNA(miR-15a-3p), cell invasion(+);cell migration(+);; PMID 31842825
- Pim-1: Sepsis, ceRNA(miR-195), apoptosis process(-); PMID 33225891

Negatively regulated targets (1):
- CDKN1B (cyclin dependent kinase inhibitor 1B): Lung adenocarcinoma, histone modification, cell proliferation(+); PMID 26291312

Targets, other relation (1):
- SUZ12 (SUZ12 polycomb repressive complex 2 subunit): Lung adenocarcinoma, interact with protein, cell proliferation(+); PMID 26291312
